Gene set: hsa-miR-1264
Species: Homo sapiens
Database: Harmonizome dataset TargetScan Predicted Conserved microRNA Targets
Description: microRNA 1264. microRNAs (miRNAs) are short (20-24 nt) non-coding RNAs that are involved in post-transcriptional regulation of gene expression in multicellular organisms by affecting both the stability and translation of mRNAs. miRNAs are transcribed by RNA polymerase II as part of capped and polyadenylated primary transcripts (pri-miRNAs) that can be either protein-coding or non-coding. The primary transcript is cleaved by the Drosha ribonuclease III enzyme to produce an approximately 70-nt stem-loop precursor miRNA (pre-miRNA), which is further cleaved by the cytoplasmic Dicer ribonuclease to generate the mature miRNA and antisense miRNA star (miRNA*) products. The mature miRNA is incorporated into a RNA-induced silencing complex (RISC), which recognizes target mRNAs through imperfect base pairing with the miRNA and most commonly results in translational inhibition or destabilization of the target mRNA. The RefSeq represents the predicted microRNA stem-loop. [provided by RefSeq, Sep 2009] (NCBI Entrez Gene Database, 100302251)
Link: http://www.targetscan.org/cgi-bin/targetscan/vert_70/targetscan.cgi?mirg=hsa-miR-1264
Set type: microRNA
Association: target gene-microRNA associations predicted using conserved miRNA seed sequences
Measurement: association by computational motif search

Genes (374):
MCTS1, PTPRJ, KCTD5, HERC3, KCNA1, SMAD2, CS, LIN28A, TMEM107, PKIB, SMIM11, ACAP2, AKAP19, SEC22B, PAIP2, HCFC1, ZFPM2, RORB, LRRC18, UBE2D3, USP42, ANP32E, SLC35E1, HOOK3, STAC,
SLIT2, ZFHX4, OGT, SNTB2, WSB1, NAXE, BRCC3, NUTF2, KCNN2, FGF13, CTSV, MYLIP, MEX3C, LUC7L3, HSDL2, ONECUT1, BRD1, ACKR3, BIN2, EP300, CDKN2D, GPR61, GABRB3, PLD5, PLPP3,
ARHGEF6, MEIS2, AHCTF1, DHX40, ITCH, TYW1B, SPCS3, SPIN1, LZTS3, PAN3, ABCA1, COL11A1, MED13L, TNFAIP8, NOX4, HECTD4, MAGI3, HNRNPF, SMYD4, SERINC2, AQP11, MYT1L, SHMT2, PPP4R3A, UXS1,
DCUN1D5, GPAM, SMCHD1, LRAT, NALF2, SYNE2, TOX, CNOT2, SLC5A3, ARMCX2, FBXL20, FHDC1, HNRNPDL, SAP30L, ZNRF1, SRSF11, OPCML, FZD3, CDK13, BMP2, REN, RRP15, CREBBP, DYNLL2, LHX3,
DMAC1, C8orf44-SGK3, CIAO1, ARID1A, NRARP, PHLDA1, RAVER1, LRRN1, PPP4R4, SGK3, EPHA3, COL4A4, GREM1, GYPA, CCDC6, NCOA7, PSENEN, RAB2A, EGR3, BCOR, CHIC1, PARD3, DDX17, TSPAN7, HOOK1,
ZNF148, MDGA2, SBK1, HOXD13, RAB3IP, SORBS2, IGF2R, GGPS1, XRN1, PTPN20, MARCHF1, BBS9, TCF20, THAP2, FBXL2, MOB3C, CTXN3, AXL, PHC3, TMEM260, HDAC2, MNT, SYNJ2BP, CELSR1, PTPRO,
ST3GAL5, STK4, CSNK1A1, FCRL4, BRWD3, PPM1K, PCSK5, FBXO11, MCFD2, GPR85, IKZF4, DELEC1, ZCCHC8, PLEKHG5, SLC10A7, PPM1A, CUL4A, ARHGEF33, RAB22A, PSTPIP2, CBL, KIAA0319L, MTTP, PPARA, THSD7A,
FEZF1, MREG, SLC22A23, FGF9, ATXN2, BPNT2, AGFG1, REPS2, KIF1A, GRIA2, ATXN7, LPO, ASXL2, KDM7A, SLMAP, DZIP1, LGALSL, TC2N, PABPC1L2A, MON2, ODR4, IRS2, PABPC1L2B, SEMA6A, BEND4,
SNX6, EIF4B, CAPN2, CSNK1G2, ATPAF1, SNED1, VTA1, MSN, HNRNPUL2, RANBP3, BTG1, FKBP14, ITGA10, RBM12, NTRK3, KCNG3, ZFAND5, VIRMA, CPEB3, CHD5, ABHD12B, GALNT4, RBBP5, POC1B-GALNT4, SULF1,
BARX2, ATRNL1, NPLOC4, NFKBIE, LCA5, AP1S3, MXRA5, EBF2, MEX3A, ANKRD17, TSC1, RALGAPB, NEO1, ARHGEF12, SLC38A1, RBPMS, FBXW7, PDCD4, KLF17, SRGAP1, TMEM132E, RNF112, TMEM184C, MAF, PIP5K1A,
ELOVL7, TEAD1, AKAP12, CPEB4, SMARCC1, MYEOV, PGM3, NUAK2, UBP1, FAHD1, NRXN1, C1QTNF3, FBN1, ISL1, A4GNT, ATXN7L1, GABPA, PRTG, CAPZA1, FOXN3, CAAP1, RAP2B, FBXW11, KPNA1, ANKFY1,
FAM110B, WTAP, MEGF9, ZCCHC24, ZNF280B, LARP4B, PRRT2, SMAD4, TCF7L2, HSPA12A, HMGN2, GPBP1, OTUD3, CAMSAP2, LONRF2, EIF4E3, AEBP2, BCL11B, TIMP3, CHST2, NFASC, AGPS, BLCAP, ADGRL2, SYNCRIP,
TBC1D12, ELL2, PICALM, CORO1C, ZKSCAN2, SOX11, DELE1, ZBTB40, UNKL, DIP2B, AAK1, ZNF518A, SEC62, ACVR2B, CA5B, ADGRG1, TMEM151B, PAPPA, CEP19, TLL1, SSH1, EFNA5, XPO4, TARDBP, GPCPD1,
PRKCA, MAP3K2, BCL11A, MUC21, ENTPD7, NR3C1, TRA2B, PDP2, TMEM242, ZC3H6, TNRC6C, MLLT6, TRIL, EXOC5, BCAT1, CAMTA1, HYCC1, TEF, SSPN, PDK3, EIF5, MXD1, MED12L, LIFR, KCMF1,
HCN4, NAA15, EHF, TNRC6B, ADAT2, KIF1B, TENT4B, ATRX, CREBZF, RAB14, ZFHX3, CPSF6, ZDHHC21, FOXP2, PLEKHA6, ONECUT2, PTGR3, USP31, KLHL15, RC3H1, MTDH, CUX1, ZNF697, CRTC1
